# X-linked deafness 5

Organism: Danio rerio
Source: Alliance of Genome Resources disease annotations
Evidence codes: IEA electronic annotation

A neuropathy characterized by childhood onset of auditory neuropathy and later onset of distal sensory impairment due to diffuse peripheral neuropathy that has material basis in hemizygous or homozygous mutation in the AIFM1 gene on chromosome Xq26.1.

Associated genes (1):
- aifm1 (apoptosis inducing factor mitochondria associated 1): implicated via orthology, IEA based on AIFM1 (Hsa)

Identifier: DOID:0111741
Synonyms: AUNX1; DFNX5; X-linked auditory neuropathy 1 with peripheral sensory neuropathy; X-linked auditory neuropathy with peripheral sensory neuropathy type 1; X-linked deafness 5 with peripheral neuropathy; X-linked HSAN with deafness
Parent terms: is a X-linked nonsyndromic deafness; is a X-linked recessive disease; is a vestibulocochlear nerve disease; is a Auditory Neuropathy
